gene expression (GO:0010467)
Drosophila melanogaster, FlyEnrichr library GO Biological Process 2018

Set type: genes annotated to a Gene Ontology biological process

Genes (140):
Adar, Adat1, ash2, bab1, bab2, bonsai, cbc, Cbp80, Cdk9, CG10466, CG13096, CG1789, CG18178, CG1827, CG4372, CG5641, CG6791, CG7101, CG7860, CG7907, csul, CycT, dac, drosha, E(bx),
e(y)2, e(y)3, eEF1alpha2, eIF1A, eIF3m, eIF4E1, eRF3, eya, Hel25E, hoip, Hpr1, Iswi, ldbr, lgs, LSm1, LSm7, mago, mbo, mRpL1, mRpL10, mRpL11, mRpL12, mRpL13, mRpL14, mRpL15,
mRpL16, mRpL17, mRpL19, mRpL2, mRpL20, mRpL3, mRpL33, mRpL37, mRpL38, mRpL39, mRpL4, mRpL40, mRpL41, mRpL42, mRpL43, mRpL44, mRpL51, mRpL52, mRpL55, mRpL9, mRpS10, mRpS11, mRpS16, mRpS17, mRpS18A,
mRpS18B, mRpS18C, mRpS2, mRpS21, mRpS22, mRpS24, mRpS25, mRpS26, mRpS28, mRpS29, mRpS30, mRpS31, mRpS33, mRpS34, mRpS35, mRpS5, mRpS6, mRpS7, mRpS9, mRRF1, NHP2, Nipped-A, Nup107, Nup133, Nup160,
Nup75, Nurf-38, PCID2, pelo, pix, PNUTS, PolrMT, por, Rga, RpL10Aa, RpL10Ab, RpL24, RpL24-like, RpL37-2, RpL40, RpL41, RpL7A, RpLP0-like, RpS14a, RpS14b, RpS20, RpS23, RpS27, RpS4, RpS5a,
RpS5b, RpS8, sbr, SNRPG, spen, sta, Tasp1, tex, tho2, thoc5, thoc7, tj, tll, vri, xmas
